# CTC-503J8.6

Organism: Homo sapiens
Source: miEAA, NPInter mature

microRNAs (7):
hsa-miR-874-3p, hsa-miR-1224-3p, hsa-miR-384, hsa-miR-125b-5p, hsa-miR-1249-3p, hsa-miR-125a-3p, hsa-miR-4319
